nephronophthisis
Drosophila melanogaster, Alliance of Genome Resources disease annotations

A kidney disease that is characterized by a chronic tubulointerstitial nephritis that progress to terminal renal failure during the second decade (juvenile form) or before the age of 5 years (infantile form) resulting from dysfunction of ciliary proteins (ciliopathy).

Identifier: DOID:12712
Synonyms: medullary cystic disease; medullary cystic kidney
Parent terms: is a autosomal recessive disease; is a cystic kidney disease
Child terms with annotated genes: nephronophthisis 7 (1); nephronophthisis-like nephropathy 1 (2); nephronophthisis 11 (1); nephronophthisis 9 (1); nephronophthisis 13 (1); nephronophthisis 14 (1); nephronophthisis 15 (1); nephronophthisis 20 (1)
Evidence codes: IEA electronic annotation

Associated genes (7):
- CG45105 (uncharacterized protein): implicated via orthology, IEA based on Sdccag8 (Mmu)
- IFT54 (Intraflagellar transport 54): implicated via orthology, IEA based on ift54 (Dre)
- CG15923 (uncharacterized protein): implicated via orthology, IEA based on TMEM67 (Hsa)
- CG33181 (uncharacterized protein): implicated via orthology, IEA based on SLC41A1 (Hsa)
- Cep290 (Centrosomal protein 290kDa): implicated via orthology, IEA based on Cep290 (Mmu)
- yki (yorkie): implicated via orthology, IEA based on Wwtr1 (Mmu)
- B9d1 (B9d1): implicated via orthology, IEA based on mksr-1 (Cel)

Further genes annotated to more specific terms (8):
- Cep164 (centrosomal protein 164)
- CG32454 (uncharacterized protein)
- CG9581 (uncharacterized protein)
- L (Lobe)
- niki (nimA-like kinase)
- Oseg6 (Outer segment 6)
- sug (sugarbabe)
- Wdr62 (WD repeat domain 62)
